Relations of Homo sapiens MYLK in MSigDB transcription factor motif sets, through Pathway Commons

MYLK has its expression controlled by AR; DBP; ESRRA; FOXA1; FOXF2; FOXO4; HIF1A; JUN; MTF1; NF1; NFIL3; PAX4; PITX2; POU2F1; REPIN1; RORA; SMAD4; SOX5; SOX9; SPZ1; SRF; SRY; TCF12; TCF3; TFAP4.
MYLK has its expression controlled by ZNF384.